Organism: Homo sapiens
Source: TransmiR v3, ChIP-seq

Level 1: binding at a predicted promoter (157):
hsa-let-7e, hsa-mir-101-1, hsa-mir-10392, hsa-mir-10397, hsa-mir-10398, hsa-mir-103a-1, hsa-mir-10400, hsa-mir-10523, hsa-mir-107, hsa-mir-11401, hsa-mir-1179, hsa-mir-12114, hsa-mir-12115, hsa-mir-12119, hsa-mir-12127, hsa-mir-12128, hsa-mir-12136, hsa-mir-1225, hsa-mir-1226, hsa-mir-1228, hsa-mir-1233-2, hsa-mir-1255b-2, hsa-mir-125a, hsa-mir-1271, hsa-mir-129-2,
hsa-mir-1302-10, hsa-mir-1302-5, hsa-mir-146b, hsa-mir-153-1, hsa-mir-181c, hsa-mir-181d, hsa-mir-1843, hsa-mir-185, hsa-mir-197, hsa-mir-219a-1, hsa-mir-23b, hsa-mir-24-1, hsa-mir-2682, hsa-mir-26a-1, hsa-mir-26b, hsa-mir-27b, hsa-mir-29b-2, hsa-mir-29c, hsa-mir-3124, hsa-mir-3139, hsa-mir-3145, hsa-mir-3150a, hsa-mir-3155a, hsa-mir-3157, hsa-mir-3159,
hsa-mir-3178, hsa-mir-3179-1, hsa-mir-3179-3, hsa-mir-3180-1, hsa-mir-3180-2, hsa-mir-3180-3, hsa-mir-3180-4, hsa-mir-3180-5, hsa-mir-3183, hsa-mir-3188, hsa-mir-330, hsa-mir-339, hsa-mir-3619, hsa-mir-3661, hsa-mir-3671, hsa-mir-3678, hsa-mir-3680-2, hsa-mir-3688-2, hsa-mir-3692, hsa-mir-3913-1, hsa-mir-3913-2, hsa-mir-3917, hsa-mir-3928, hsa-mir-422a, hsa-mir-4256,
hsa-mir-4329, hsa-mir-4420, hsa-mir-4442, hsa-mir-4515, hsa-mir-4519, hsa-mir-4520-2, hsa-mir-4522, hsa-mir-4530, hsa-mir-4638, hsa-mir-4647, hsa-mir-4660, hsa-mir-4667, hsa-mir-4678, hsa-mir-4697, hsa-mir-4710, hsa-mir-4728, hsa-mir-4746, hsa-mir-4747, hsa-mir-4751, hsa-mir-4757, hsa-mir-4779, hsa-mir-4784, hsa-mir-4793, hsa-mir-4802, hsa-mir-486-1,
hsa-mir-4999, hsa-mir-5004, hsa-mir-505, hsa-mir-5194, hsa-mir-548f-3, hsa-mir-568, hsa-mir-5693, hsa-mir-5787, hsa-mir-582, hsa-mir-591, hsa-mir-6077, hsa-mir-6081, hsa-mir-6089-1, hsa-mir-6129, hsa-mir-625, hsa-mir-628, hsa-mir-629, hsa-mir-632, hsa-mir-639, hsa-mir-641, hsa-mir-642a, hsa-mir-6505, hsa-mir-6508, hsa-mir-6511a-2, hsa-mir-6513,
hsa-mir-6516, hsa-mir-6529, hsa-mir-661, hsa-mir-670, hsa-mir-671, hsa-mir-6716, hsa-mir-6730, hsa-mir-6736, hsa-mir-6751, hsa-mir-6770-2, hsa-mir-6772, hsa-mir-6773, hsa-mir-6800, hsa-mir-6810, hsa-mir-6815, hsa-mir-6842, hsa-mir-6845, hsa-mir-6871, hsa-mir-6872, hsa-mir-6880, hsa-mir-6882, hsa-mir-6883, hsa-mir-6886, hsa-mir-7-2, hsa-mir-7-3,
hsa-mir-7161, hsa-mir-7845, hsa-mir-7974, hsa-mir-8076, hsa-mir-8085, hsa-mir-9718, hsa-mir-99b

Level 2: binding at a promoter supported by high-throughput data (390):
hsa-mir-548ar, hsa-mir-4306, hsa-mir-6791, hsa-mir-8072, hsa-mir-4651, hsa-mir-937, hsa-mir-3659, hsa-mir-4727, hsa-mir-548u, hsa-mir-181b-1, hsa-mir-761, hsa-mir-6511b-1, hsa-mir-3146, hsa-mir-6764, hsa-mir-6783, hsa-mir-6875, hsa-mir-567, hsa-mir-3193, hsa-mir-6824, hsa-mir-8086, hsa-mir-6515, hsa-mir-609, hsa-mir-8066, hsa-mir-941-2, hsa-mir-3198-2,
hsa-mir-7976, hsa-mir-1537, hsa-mir-5582, hsa-mir-6737, hsa-mir-624, hsa-mir-1244-1, hsa-mir-3653, hsa-mir-1276, hsa-mir-1303, hsa-mir-3679, hsa-mir-613, hsa-mir-1278, hsa-mir-4749, hsa-mir-1181, hsa-mir-6822, hsa-mir-1307, hsa-mir-5089, hsa-mir-499a, hsa-mir-6799, hsa-mir-3939, hsa-mir-3127, hsa-mir-4461, hsa-mir-4731, hsa-mir-5010, hsa-mir-941-1,
hsa-mir-548at, hsa-let-7a-3, hsa-mir-4525, hsa-mir-580, hsa-mir-320e, hsa-mir-941-5, hsa-mir-4706, hsa-mir-636, hsa-mir-6834, hsa-mir-6868, hsa-mir-4517, hsa-mir-3942, hsa-mir-4765, hsa-mir-5189, hsa-mir-4796, hsa-mir-548c, hsa-mir-3173, hsa-mir-6854, hsa-mir-1343, hsa-mir-6806, hsa-mir-5690, hsa-mir-4748, hsa-mir-6514, hsa-mir-4766, hsa-mir-6726,
hsa-mir-922, hsa-mir-5001, hsa-mir-3140, hsa-mir-1539, hsa-mir-5000, hsa-mir-3163, hsa-mir-664b, hsa-mir-4769, hsa-mir-106b, hsa-mir-4636, hsa-mir-4695, hsa-mir-7856, hsa-mir-3651, hsa-mir-4786, hsa-mir-550a-1, hsa-mir-583, hsa-mir-30d, hsa-mir-6850, hsa-mir-3165, hsa-mir-6809, hsa-mir-676, hsa-mir-4709, hsa-mir-6859-3, hsa-mir-4485, hsa-mir-6804,
hsa-mir-6727, hsa-mir-3153, hsa-mir-3133, hsa-mir-744, hsa-mir-3064, hsa-mir-16-2, hsa-mir-6797, hsa-mir-95, hsa-mir-4258, hsa-mir-6768, hsa-mir-6870, hsa-mir-4459, hsa-mir-6852, hsa-mir-769, hsa-mir-3677, hsa-mir-4750, hsa-mir-296, hsa-mir-1255a, hsa-mir-6840, hsa-let-7a-1, hsa-mir-598, hsa-mir-3652, hsa-mir-6785, hsa-mir-569, hsa-mir-1914,
hsa-mir-298, hsa-mir-877, hsa-mir-301a, hsa-mir-4735, hsa-mir-7162, hsa-mir-5588, hsa-mir-647, hsa-mir-4423, hsa-mir-4504, hsa-mir-22, hsa-mir-4680, hsa-mir-5682, hsa-mir-643, hsa-mir-4438, hsa-mir-8077, hsa-mir-425, hsa-mir-544b, hsa-mir-6878, hsa-mir-4775, hsa-mir-6133, hsa-mir-5094, hsa-mir-6770-1, hsa-mir-2278, hsa-mir-940, hsa-mir-6831,
hsa-mir-6823, hsa-mir-597, hsa-mir-4434, hsa-mir-15b, hsa-mir-593, hsa-mir-6837, hsa-mir-6844, hsa-mir-4763, hsa-mir-6865, hsa-mir-5688, hsa-mir-25, hsa-mir-6748, hsa-mir-637, hsa-mir-1236, hsa-mir-1238, hsa-mir-6511a-1, hsa-mir-6750, hsa-mir-6866, hsa-mir-6506, hsa-mir-6839, hsa-mir-548o-2, hsa-mir-4452, hsa-mir-6885, hsa-mir-571, hsa-mir-6766,
hsa-mir-320a, hsa-mir-6749, hsa-mir-1289-1, hsa-mir-3162, hsa-mir-1249, hsa-mir-630, hsa-mir-1293, hsa-mir-3684, hsa-let-7f-1, hsa-mir-3912, hsa-mir-4762, hsa-mir-6770-3, hsa-mir-6819, hsa-mir-3691, hsa-mir-6752, hsa-mir-6719, hsa-mir-4511, hsa-mir-942, hsa-mir-4723, hsa-mir-548al, hsa-mir-4707, hsa-mir-1273d, hsa-mir-648, hsa-mir-5706, hsa-mir-21,
hsa-mir-6778, hsa-mir-548h-3, hsa-mir-6743, hsa-mir-6501, hsa-mir-4482, hsa-mir-4800, hsa-let-7i, hsa-mir-3662, hsa-mir-1178, hsa-mir-7114, hsa-mir-3122, hsa-mir-638, hsa-mir-93, hsa-mir-1291, hsa-mir-4730, hsa-mir-6833, hsa-mir-1183, hsa-mir-4441, hsa-mir-484, hsa-mir-5192, hsa-mir-6511b-2, hsa-mir-588, hsa-mir-6807, hsa-mir-3164, hsa-mir-4774,
hsa-mir-324, hsa-mir-1915, hsa-mir-6774, hsa-let-7d, hsa-mir-4797, hsa-mir-1227, hsa-mir-6721, hsa-mir-5697, hsa-mir-4753, hsa-mir-454, hsa-mir-6790, hsa-mir-6789, hsa-mir-130b, hsa-mir-378d-2, hsa-mir-101-2, hsa-mir-4690, hsa-mir-103a-2, hsa-mir-2355, hsa-mir-3132, hsa-mir-1913, hsa-mir-6728, hsa-mir-941-4, hsa-mir-6856, hsa-mir-1281, hsa-mir-616,
hsa-mir-6802, hsa-mir-6862-1, hsa-mir-6761, hsa-mir-4658, hsa-mir-4449, hsa-mir-2277, hsa-mir-128-1, hsa-mir-3940, hsa-mir-548d-1, hsa-mir-4479, hsa-mir-191, hsa-mir-4691, hsa-mir-4642, hsa-mir-2909, hsa-mir-4312, hsa-mir-5187, hsa-mir-3656, hsa-mir-6735, hsa-mir-3654, hsa-mir-548k, hsa-mir-554, hsa-mir-1277, hsa-mir-4458, hsa-mir-7851, hsa-mir-4665,
hsa-mir-148b, hsa-mir-6733, hsa-mir-6861, hsa-mir-548e, hsa-mir-5587, hsa-mir-6821, hsa-mir-1253, hsa-mir-4676, hsa-mir-4326, hsa-mir-627, hsa-mir-30a, hsa-mir-4453, hsa-mir-4745, hsa-mir-6855, hsa-mir-6767, hsa-mir-6853, hsa-mir-1290, hsa-mir-6879, hsa-mir-5009, hsa-mir-1304, hsa-mir-2276, hsa-mir-143, hsa-mir-6786, hsa-mir-301b, hsa-mir-3176,
hsa-mir-3181, hsa-mir-4721, hsa-mir-6877, hsa-mir-635, hsa-mir-6780b, hsa-mir-658, hsa-mir-7-1, hsa-mir-5088, hsa-mir-4687, hsa-mir-4646, hsa-mir-181a-1, hsa-mir-4677, hsa-mir-6776, hsa-mir-6851, hsa-mir-6793, hsa-mir-4295, hsa-mir-26a-2, hsa-mir-6890, hsa-mir-3192, hsa-mir-7705, hsa-mir-7113, hsa-mir-659, hsa-mir-1180, hsa-mir-33a, hsa-mir-548bb,
hsa-mir-3129, hsa-mir-4729, hsa-mir-6079, hsa-mir-4781, hsa-mir-6812, hsa-mir-5585, hsa-mir-6832, hsa-mir-564, hsa-mir-2110, hsa-mir-5687, hsa-mir-1270, hsa-mir-6838, hsa-mir-6803, hsa-mir-6754, hsa-mir-2467, hsa-mir-4755, hsa-mir-6864, hsa-mir-6835, hsa-mir-933, hsa-mir-7109, hsa-mir-6825, hsa-mir-586, hsa-mir-1322, hsa-mir-7706, hsa-mir-6741,
hsa-mir-30c-2, hsa-mir-30b, hsa-mir-3916, hsa-mir-6836, hsa-mir-6801, hsa-mir-762, hsa-mir-145, hsa-mir-6862-2, hsa-mir-6747, hsa-mir-7106, hsa-mir-3158-1, hsa-mir-3655, hsa-mir-6759, hsa-mir-5695, hsa-mir-6780a, hsa-mir-6125, hsa-mir-6873, hsa-mir-6798, hsa-mir-4315-1, hsa-mir-640, hsa-mir-548aw, hsa-mir-548l, hsa-mir-4639, hsa-mir-941-3, hsa-mir-32,
hsa-mir-7703, hsa-mir-3199-2, hsa-mir-3909, hsa-mir-4440, hsa-let-7b, hsa-mir-6762, hsa-mir-30c-1, hsa-mir-5047, hsa-mir-4470, hsa-mir-581, hsa-mir-4444-1, hsa-mir-6729, hsa-mir-4720, hsa-mir-3944, hsa-mir-30e

Transcription factor: KLF11 (KLF transcription factor 11)
